# Chromosome 22 trisomy

Organism: Homo sapiens
Source: Enrichr library Rare Diseases AutoRIF ARCHS4 Predictions
Set type: genes associated with a disease
Resource: https://amp.pharm.mssm.edu/geneshot/

Genes (200):
MED15, TNRC18, ANAPC2, PTPN23, PI4KA, ABCC1, ZNF592, PNPLA6, KLF13, RAI1, SYMPK, LENG8, RALGDS, ZMIZ2, MAN2C1, CLASRP, LRCH4, KDM3B, SART1, RP11-958N24.1, SEC16A, CIZ1, HCFC1, PACS1, PBX2,
SNRNP70, FBRSL1, CMTR1, DENND4B, UBTF, SMARCD1, PKN1, UPF1, ZNF710, CHD3, ANKRD52, MED12, SKI, TMEM259, ATXN7L3, NOTCH1, PHRF1, CIC, PKD1P1, MGRN1, TBC1D9B, TRAPPC10, UBR4, NEURL4, STK40,
GRK2, NOP53, STAT6, SRRM2, CPSF1, CABIN1, NUP210, ILF3, CAMTA2, POLR2A, TNK2, FAM53B, USF2, ZNF316, STAT5A, ADAR, CCAR2, EHBP1L1, DNM2, PLEKHM2, OGFR, ADD1, STRN4, MAPKAPK2, BAZ2A,
INTS1, CSNK1G2, PPP6R1, INPPL1, MCM3AP, CPSF7, RAVER1, KHSRP, SRCAP, WNK1, RPTOR, SYNGAP1, GTPBP1, HNRNPL, DDX17, RAPGEF1, EEF2, GAK, DOT1L, TGFB1, PPP1R9B, EP300, SMG5, CARM1, SF1,
TYK2, PPP1R12C, SF3A2, WDTC1, GATAD2A, CICP14, PCNX3, HTT, ARHGEF11, ARAP1, KDM5C, ERF, DGKZ, HIRA, EML3, PRR12, NUCB1, AP1B1, ELF4, MYO18A, MLLT6, CYTH1, MINK1, PRPF8, CLCN7,
NOP9, GRAMD1A, MAN2B1, TLN1, RAB35, ACIN1, SETD1A, TAOK2, DENND5A, ARHGEF2, SBNO2, ZNF865, CAPN15, PRRC2A, DHX38, NDOR1, ZSWIM8, BRD2, TCF20, SUPT6H, RERE, ZC3H7B, HUWE1, POM121, ATXN2L,
SEPTIN9, LDB1, MED25, HDAC7, SUPT5H, CREBBP, MOGS, GNB1, CUL9, NCOR2, REXO1, ATN1, DCAF15, SCAF1, CNOT3, KDM4B, MAPK8IP3, TRRAP, MEF2D, BTBD2, NUMA1, SBF1, SUN2, EP400, ATP13A1,
FBXL19, STAT5B, SIN3B, U2AF2, PHF2, CHERP, ZNF777, SREBF2, WDR81, AKT1, FBRS, HNRNPUL1, TATDN2, USP19, MYO9B, BAG6, PRRC2B, KMT2B, KDM2A, TRIM28, GNAI2, KLF16, SRRT, AKAP8L, XAB2
